GO term: chromatin insulator sequence binding
Species: Drosophila melanogaster
Database: Gene Ontology annotations
Description: Binding to a chromatin insulator sequence, a DNA sequence that prevents enhancer-mediated activation or repression of transcription.
Identifier: GO:0043035
Parent terms: is a chromatin DNA binding
Aspect: molecular function
Evidence codes: IDA direct assay; IEA electronic annotation

Genes annotated directly (17):
- pita (pita): enables, IDA PMID:25342723; IDA PMID:38769058
- e(y)2b (enhancer of yellow 2b): enables, IEA
- CG1603 (uncharacterized protein): enables, IDA PMID:38769058
- Ibf1 (Insulator binding factor 1): enables, IDA PMID:24502977
- Elba2 (Early boundary activity 2): contributes to, IDA PMID:23240086
- insv (insensitive): enables, IDA PMID:25561495
- ZIPIC (Zinc-finger protein interacting with CP190): enables, IDA PMID:25342723
- dwg (deformed wings): enables, IDA PMID:10465787; IDA PMID:12629048
- Cp190 (Centrosomal protein 190kD): enables, IDA PMID:17805343; IDA PMID:20082086; IDA PMID:21194420; IDA PMID:38769058
- Elba1 (Early boundary activity 1): contributes to, IDA PMID:23240086 | enables, IDA PMID:24135698
- e(y)2 (enhancer of yellow 2): enables, IDA PMID:17643381; IDA PMID:20082086; IEA
- BEAF-32 (Boundary element-associated factor of 32kD): enables, IDA PMID:7781065; IDA PMID:9819433
- HIPP1 (HP1 and insulator partner protein 1): enables, IDA PMID:24990964
- su(Hw) (suppressor of Hairy wing): enables, IDA PMID:17643381; IDA PMID:38769058
- l(3)mbt (lethal (3) malignant brain tumor): enables, IDA PMID:21857667
- CTCF (CTCF): enables, IDA PMID:15678159; IDA PMID:17805343; IDA PMID:19210964
- Ibf2 (Insulator binding factor 2): enables, IDA PMID:24502977

Complexes and other annotated entities (1):
- ELBA boundary factor complex: enables, IDA PMID:23240086
